Organism: Homo sapiens
Source: miEAA, miRTarBase mature

microRNAs (2):
hsa-miR-18a-3p, hsa-miR-99a-3p

microRNA set: ARF5
